Granular, Skin
Homo sapiens, singleCellBase

Papers: Transcriptional Programming of Normal and Inflamed Human Epidermis at Single-Cell Resolution
Tissue: Skin

Markers, PMID 30355494 (3):
SPINK5 FLG LORICRIN
